Organism: Homo sapiens
Source: Harmonizome dataset DisGeNET Gene-Disease Associations
Set type: disease
Association: gene-disease associations curated from genetic association studies
Measurement: genetic association by data aggregation from genome-wide association and other genetic association studies

Genes (4):
- TBX1 (T-box transcription factor 1)
- WASHC5 (WASH complex subunit 5)
- CCDC22 (CCC complex scaffolding subunit CCDC22)
- DPH1 (diphthamide biosynthesis 1)

Gene list: 3C Syndrome
3C syndrome, first reported in 1987 by Ritscher and Schinzel, is characterized by the association of cardiac malformation, cerebellar hypoplasia and cranial dysmorphism. Cardiac malformations include defects of the endocardial cushion ranging from anomalies of the mitral or tricuspid valves to a complete atrioventricular canal, and/or conotruncal defects, and are the most important prognostic factor in the syndrome. Cranial features include relative macrocephaly, bulging forehead, prominent occiput, large anterior fontanel, ocular hypertelorism, depressed nasal bridge, downslanting palpebral fissures, cleft palate and bifid uvula. Multiple malformations are inconsistently associated with this syndrome. (Orphanet Rare Disease Ontology, Orphanet_7)
Link: https://www.disgenet.org/browser/0/1/0/C0796137
